Celf5
Mus musculus, miEAA, miRTarBase mature

microRNAs (16):
mmu-miR-290a-5p, mmu-miR-149-5p, mmu-miR-340-5p, mmu-miR-24-3p, mmu-miR-3473c, mmu-let-7b-5p, mmu-miR-292a-5p, mmu-miR-3097-3p, mmu-miR-181a-5p, mmu-miR-30e-5p, mmu-miR-362-5p, mmu-miR-871-5p, mmu-miR-541-5p, mmu-miR-717, mmu-miR-1952, mmu-miR-1894-3p
